microRNA set: ZNF430
Species: Homo sapiens
Database: miEAA, miRTarBase mature

microRNAs (23):
hsa-miR-6790-3p, hsa-miR-342-3p, hsa-miR-764, hsa-miR-32-5p, hsa-miR-1307-3p, hsa-miR-7107-5p, hsa-miR-92a-3p, hsa-miR-92b-3p, hsa-miR-125a-3p, hsa-miR-4772-3p, hsa-miR-1304-3p, hsa-miR-640, hsa-miR-1237-3p, hsa-miR-1234-3p, hsa-miR-4284, hsa-miR-6890-3p, hsa-miR-8057, hsa-miR-4638-5p, hsa-miR-29b-1-5p, hsa-miR-378a-5p, hsa-miR-6821-3p, hsa-miR-3934-5p, hsa-miR-24-3p
